regulation of mitochondrial ATP synthesis coupled proton transport
Canis lupus familiaris, Gene Ontology annotations

Any process that modulates the frequency, rate or extent of mitochondrial ATP synthesis coupled proton transport.

Identifier: GO:1905706
Parent terms: is a regulation of ATP biosynthetic process
Regulates: regulates proton motive force-driven mitochondrial ATP synthesis
Child terms with annotated genes: negative regulation of mitochondrial ATP synthesis coupled proton transport (1)
Aspect: biological process
Evidence codes: IBA biological aspect of ancestor; IEA electronic annotation

Genes annotated directly (3):
- ANTKMT (adenine nucleotide translocase lysine methyltransferase): involved in, IBA; IEA
- ATPSCKMT (ATP synthase c subunit lysine N-methyltransferase): involved in, IBA; IEA
- DNAJC30 (DnaJ heat shock protein family (Hsp40) member C30): involved in, IEA

Further genes annotated to more specific terms (1):
ATP5IF1
